Organism: Candida tropicalis MYA-3404
Source: Gene Ontology annotations
Aspect: cellular component
Evidence codes: IEA electronic annotation

Genes annotated directly (3):
- GSL2 (Gsl2p): part of, IEA
- GSL1 (Gsl1p): part of, IEA
- CTRG_04661: part of, IEA

GO term: 1,3-beta-D-glucan synthase complex
A protein complex that catalyzes the transfer of a glucose group from UDP-glucose to a (1->3)-beta-D-glucan chain.
Identifier: GO:0000148
Synonyms: (1->3)-beta-glucan synthase complex; 1,3-beta-glucan synthase complex
Parent terms: is a transferase complex
